Organism: Homo sapiens
Source: Harmonizome dataset Pathway Commons Protein-Protein Interactions
Set type: interacting protein
Association: protein-protein associations from low-throughput or high-throughput protein-protein interaction data
Measurement: association by data aggregation

Genes (115):
HNRNPH1, POLR2A, TUBA1C, USP9X, CLPX, RUVBL1, PSPC1, CCT3, CCT4, UBC, HAX1, EEF1A1, TUBB, SFXN4, TIMM21, COX16, SEC24C, VPS54, DDX3X, HSP90AA1, ACLY, RNF2, COA3, TMEM70, ILF3,
OMA1, MAN1B1, SLC25A12, DNAJB1, TMEM223, MCM2, RUVBL2, DNAJA2, SEC31A, COX15, RDH13, PSMD12, SPAG17, SARNP, TUBB6, DNAJA1, DNAJA3, HNRNPUL1, HSP90B1, C10orf90, NDUFAF1, MACC1, SLC25A3, COA1, SFXN1,
TUBB4B, TCP1, PSIP1, TRIM28, NDUFC2, DDX5, SMIM20, CMC1, PRDX2, DDX4, CCT5, COPB1, EEF1A2, SPATA7, ECSIT, MYH9, HNRNPH2, SNRPA, POLR2B, KIF5B, HBD, GTF2I, TSLIG3B, CYB5R4, AIFM1,
HSPD1, DARS2, ROCK2, RPSA, FASN, FUS, PCMT1, SLC25A11, DNAJB11, APP, TMEM177, DDX17, TUBB2A, COX11, SFPQ, EEF1A1P5, COX5A, TIMM50, COX4I1, VCP, COX6C, HSPA4, HSP90AB1, COX14, TIMMDC1,
MMGT1, TUBA1A, DDX3Y, PRDX1, AHCY, SERPINA12, MAVS, PRDX4, PNKD, TFG, SURF1, MATR3, DDX39B, HNRNPF, YWHAE

Gene list: OCIAD2
OCIA domain containing 2.  (NCBI Entrez Gene Database, 132299)
Link: http://www.ncbi.nlm.nih.gov/gene/132299
